# hereditary spastic paraplegia 23

Organism: Rattus norvegicus
Source: Rat Genome Database disease ontology annotations
Evidence codes: ISO sequence orthology

A hereditary spastic paraplegia that has material basis in variation in the chromosome region 1q24-q32.

Genes annotated directly (1):
- Dstyk (dual serine/threonine and tyrosine protein kinase): ISO from CTD; ISO from OMIM; ISO from ClinVar PMID:23862974

Identifier: DOID:0110774
Synonyms: Abdallat Davis Farrage syndrome; Abdallat syndrome; Lison syndrome; spastic paraparesis, vitiligo, premature graying, characteristic facies; Spastic paraparesis-vitiligo-premature graying-characteristic facies syndrome; spastic paraplegia 23
Parent terms: is a autosomal recessive disease; is a vitiligo; is a hereditary spastic paraplegia; is a Facies
